# spondylocostal dysostosis 4

Organism: Xenopus laevis
Source: Alliance of Genome Resources disease annotations
Evidence codes: IEA electronic annotation

A spondylocostal dysostosis that has material basis in heterozygous or compound homozygous mutation in the HES7 gene on chromosome 17p13.1.

Associated genes (4):
- hes7.2.L (hes family bHLH transcription factor 7 L homeolog): implicated via orthology, IEA based on HES7 (Hsa)
- hes7.S (hairy and enhancer of split 7, gene 1 S homeolog): implicated via orthology, IEA based on HES7 (Hsa)
- hes7.L (hairy and enhancer of split 7, gene 1 L homeolog): implicated via orthology, IEA based on HES7 (Hsa)
- hes7.2.S (hes family bHLH transcription factor 7 S homeolog): implicated via orthology, IEA based on HES7 (Hsa)

Identifier: DOID:0112364
Synonyms: HES7-RELATED CONDITION; SCDO4; spondylocostal dysostosis 4, autosomal recessive
Parent terms: is a Spondylocostal Dysostosis, Autosomal Recessive
